microRNA set: ARHGEF19
Species: Homo sapiens
Database: miEAA, miRTarBase mature

microRNAs (5):
hsa-miR-4722-3p, hsa-miR-6752-3p, hsa-miR-2355-5p, hsa-miR-6727-3p, hsa-miR-503-5p
